Jackson-Weiss syndrome
Rattus norvegicus, Alliance of Genome Resources disease annotations

A syndrome characterized by craniosynostosis, midfacial hypoplasia, and foot malformations that has material basis in heterozygous mutation in the FGFR2 gene on chromosome 10q26.13.

Identifier: DOID:0111337
Synonyms: acrocephalosyndactyly Jackson Weiss type; craniosynostosis, midfacial hypoplasia, and foot abnormalities; craniosynostosis-midfacial hypoplasia-foot abnormalities syndrome; enlarged great toes and craniofacial abnormalities; JWS
Parent terms: is a autosomal recessive disease; is a syndrome; is a craniosynostosis; is a Congenital Foot Deformities
Evidence codes: IEA electronic annotation

Associated genes (2):
- Fgfr1 (Fibroblast growth factor receptor 1): implicated via orthology, IEA based on FGFR1 (Hsa)
- Fgfr2 (fibroblast growth factor receptor 2): implicated via orthology, IEA based on FGFR2 (Hsa)
